Organism: Homo sapiens
Source: Enrichr library Reactome 2022
Set type: genes taking part in a curated pathway
Resource: https://reactome.org/download-data

Genes (42):
ADAT1, ADAT2, ADAT3, ALKBH8, CDKAL1, CTU1, CTU2, DUS2, EPRS1, FTSJ1, LAGE3, LCMT2, METTL1, NSUN2, NSUN6, OSGEP, PUS1, PUS3, PUS7, QTRT1, QTRT2, THADA, THG1L, TP53RK, TRDMT1,
TRIT1, TRMT10A, TRMT11, TRMT112, TRMT13, TRMT44, TRMT5, TRMT6, TRMT61A, TRMT9B, TRMU, TYW1, TYW2, TYW3, TYW5, URM1, WDR4

Gene set: tRNA Modification In Nucleus And Cytosol R-HSA-6782315
